Life stage: nematode larval stage
Species: Pristionchus pacificus
Database: WormBase development annotations
Description: The stage that begins after hatching and ends when the nematode becomes adult.
Identifier: WBls:0000105
Synonyms: larva nematode; nematode larva
Parent terms: is a Nematode life stage
Child terms with annotated genes: L4 (1)

Genes expressed at this stage (1):
- Ppa-sul-2: WBPaper00048552

Further genes annotated to more specific terms (1):
- Ppa-obi-1
